Gene set: PMC3888876 F2
Species: Homo sapiens
Database: Enrichr library PFOCR Pathways 2023
Study: PMC3888876
Set type: genes read from a pathway figure of a published paper
Resource: https://pfocr.wikipathways.org/

Genes (9):
BCL10, CARD14, JAK1, JAK2, MALT1, NLRP3, PSMB8, TNF, TYK2
